ETS2 (ETS proto-oncogene 2, transcription factor)
Homo sapiens, ChEA3 tissue library, colon

Content: genes co-expressed with the factor in samples of this tissue

Co-expressed genes (300):
EPHB2, MECOM, TMEM63A, SLC12A2, MLEC, CD46, PREP, RUBCNL, CASK, LRATD1, PTBP3, EPHB3, TRIM2, TM9SF3, RAB11FIP1, MYB, ZBTB38, CEMIP2, IRF2BP2, RALGAPA2, FERMT1, ATP1B1, AFDN, SERP1, ARFGEF3,
EEIG2, ARFGEF1, DUSP16, IDH2, GPCPD1, NOX1, RPS6KA3, CTNNB1, FNDC3A, CCND2, KLF3, PDZD8, NEBL, KCNQ1, PTPRD, ASCL2, NCOA7, ATP1A1, LY75, ARFGEF2, GUCY2C, NRIP1, ATP10B, SDC1, ANKH,
OLFM4, STAT3, PRKAA1, ATP11B, PIK3C2B, FOXO3, EHF, CRYBG1, SPRY2, POF1B, CD164, CFTR, PTPRK, TSPAN8, EPCAM, H6PD, PGAP1, NET1, NBL1, TRAF5, IL13RA1, EML4, PHKB, SAMD5, F11R,
HSD17B4, B3GNT5, CYP4X1, RAB15, ATP8B1, ADD3, GLUL, EFCAB14, HOOK1, SH3BGRL2, FBXO34, SLC25A46, FARP2, CERS6, PLEKHG1, SMOC2, TARBP1, ERAP1, PPP1R15B, CD24, PI4K2B, FUT4, ROCK2, ARSD, ZDHHC3,
MCL1, CMTM4, GCNT1, TMEM168, TMEM248, PFKFB2, SPTBN1, ITGA6, XBP1, ZNF703, RP11-460N11.2, GPRIN3, SPRED1, GOLIM4, RP11-568K15.1, ARHGEF10L, FNBP1L, SEMA5A, RAPGEF5, DNAJC3, ZKSCAN1, ZC3H11A, POGLUT2P1, UBXN4, TMEM87A,
SLC30A9, ACSL5, SLC30A1, PYGB, ABHD2, GPBP1L1, GALNT3, NFKBIZ, CDCA7, XK, OTULINL, PLCB4, GALNT1, DSG2, GALNT7, SLC35F5, CREBL2, MAP7, NUDT4, TGOLN2, SH3PXD2A, XIAP, MAP3K5, PLXNB1, SPG11,
TBL1XR1, USP54, MYO5B, IBTK, GNAQ, VPS36, AHR, TCIM, MFSD6, CNDP2, AKAP1, GMDS, PRLR, APAF1, TMEM181, HEPH, GIPC2, AFTPH, TLE1, CHPT1, KLF6, NBR1, GDI2, PPP1R1B, ERLIN2,
SLC67A2, TMBIM6, UGT8, PPM1H, PLEKHA6, KIF13A, SULT1C3, PPP2R5A, TASOR, PLEKHS1, SESN1, CLINT1, USP12, GPX2, LNX2, CDS1, HIPK1, SH3D19, DTX3L, COP1, BNIP3P4, GOLGA3, EDEM3, RAB11FIP4, KHNYN,
REPIN1, DENND11, GALNT4, FAM120A, LBR, PLCH1, MYLIP, AGFG1, HEBP2, SCARB2, STXBP5, JAG1, ELF3, KIAA0232, CDC50A, ECPAS, TMPRSS2, EFNB2, ATP7B, HECA, RNF19A, WWP1, PLEKHH1, CMTM6, RNF128,
MYO6, GALC, MCU, SERINC5, ZNF33A, SLC25A24, CDKN1B, RASA2, ST14, CLDN4, FOS, LGR4, ZC3H12A, IRF6, NHLRC3, CANT1, KLF4, SHROOM3, SH3YL1, MPZL1, MACROH2A1, ANKRD28, ETV6, FCHO2, SLC40A1,
SOWAHB, USP7, VPS13C, GNE, MYO1E, ATP9A, ERGIC1, ENC1, SOWAHC, SRC, LPGAT1, ATF3, GABRE, ATP8A1, MCF2L, DHX32, TM9SF2, PER2, CDX1, NRARP, IRS2, TMEM87B, PPARA, PCDH1, FOSL2,
SOCS3, UTP14C, ZFP36L2, CTNND1, CDHR1, XPNPEP1, RRBP1, CDV3, SYT13, MAN2A1, PTP4A2, TRABD2A, CDC50B, PMEPA1, EDDM3CP, CMPK1, PDXK, FRYL, PCMTD1, GFPT1, ITPR2, TRAK1, KRCC1, PAQR8, CTSH
